Organism: Homo sapiens
Source: MSigDB 2026.2.Hs, GO molecular function

Members (6):
- CPSF3 (cleavage and polyadenylation specific factor 3)
- PLD4 (phospholipase D family member 4)
- DCP2 (decapping mRNA 2)
- XRN2 (5'-3' exoribonuclease 2)
- PLD3 (phospholipase D family member 3)
- XRN1 (5'-3' exoribonuclease 1)

Gene set: GOMF_5_3_RNA_EXONUCLEASE_ACTIVITY
5'-3' RNA exonuclease activity
Exact source: GO:0004534
